# proteasome storage granule (GO:0034515)

Organism: Saccharomyces cerevisiae
Source: YeastEnrichr library GO Cellular Component 2018
Set type: genes annotated to a Gene Ontology cellular component

Genes (26):
BLM10 PRE1 PRE10 PRE2 PRE3 PRE4 PRE5 PRE6 PRE7 PRE8 PRE9 PUP1 PUP2 PUP3 RPN1 RPN11 RPN12 RPN13 RPN2 RPN5 RPN6 RPN8 RPN9 RPT6 SCL1
SEM1
